Organism: Bos taurus
Source: Gene Ontology annotations
Aspect: biological process
Evidence codes: IBA biological aspect of ancestor; IEA electronic annotation; ISS sequence or structural similarity

Genes annotated directly (5):
- MYO3B (myosin IIIB): involved in, IEA
- PLS1 (plastin 1): involved in, ISS; IEA
- SOD1 (superoxide dismutase 1): involved in, ISS
- TPRN (taperin): involved in, IBA
- WHRN (whirlin): involved in, IBA

GO term: auditory receptor cell stereocilium organization
A process that is carried out at the cellular level which results in the assembly, arrangement of constituent parts, or disassembly of a stereocilium. A stereocilium is an actin-based protrusion from the apical surface of auditory hair cells.
Identifier: GO:0060088
Synonyms: auditory receptor cell stereocilium organisation
Parent terms: is a inner ear receptor cell stereocilium organization; part of auditory receptor cell morphogenesis
